Organism: Caenorhabditis elegans
Source: Gene Ontology annotations
Aspect: biological process
Evidence codes: IBA biological aspect of ancestor; IEA electronic annotation; TAS traceable author statement

Genes annotated directly (8):
- scc-3 (Cohesin subunit scc-3): involved in, IBA; IEA
- rec-8 (Meiotic recombination protein rec-8): involved in, IEA
- smcl-1 (Structural maintenance of chromosomes-like protein 1): involved in, IBA
- him-1 (Structural maintenance of chromosomes protein 1): involved in, IEA; IBA
- him-3 (HORMA domain-containing protein): involved in, TAS PMID:10485848
- scc-1: involved in, IEA; IBA
- coh-1 (Rad21/Rec8-like protein C-terminal eukaryotic domain-containing protein;Rad21_Rec8 domain-containing protein): involved in, IEA; IBA
- smc-3 (Structural maintenance of chromosomes protein 3): involved in, IEA

Further genes annotated to more specific terms (21):
akir-1, bub-1, chl-1, coh-3, coh-4, ctf-8, dscc-1, eco-1, evl-14, F40F4.7, F54E7.9, ify-1, ima-2, lab-1, mau-2, paa-1, pptr-2, san-1, scc-2, sep-1, tim-1

GO term: sister chromatid cohesion
The cell cycle process in which the sister chromatids of a replicated chromosome become tethered to each other.
Identifier: GO:0007062
Synonyms: cohesion-mediated DNA tethering
Parent terms: is a cell cycle process; is a chromosome organization
Child terms with annotated genes: mitotic sister chromatid cohesion (15); establishment of sister chromatid cohesion (7); maintenance of sister chromatid cohesion (6); meiotic sister chromatid cohesion (16); centromeric sister chromatid cohesion (4)
